# microphthalmia, isolated, with coloboma 9

Organism: Homo sapiens
Source: GenCC gene-disease validity submissions

Genes (1):
- TENM3 (teneurin transmembrane protein 3): moderate (autosomal recessive, Ambry Genetics); strong (autosomal recessive, Labcorp Genetics (formerly Invitae)) PMID:17803360 PMID:22499796; strong (autosomal recessive, PanelApp Australia) PMID:22766609 PMID:27103084; strong (autosomal recessive, G2P) PMID:22766609 PMID:27103084

Identifier: MONDO:0014059
